Organism: Homo sapiens
Source: GenCC gene-disease validity submissions

Genes (1):
- HSD17B10 (hydroxysteroid 17-beta dehydrogenase 10): supportive (x-linked, Orphanet) PMID:22127393

Disease: syndromic X-linked intellectual disability type 10
Identifier: MONDO:0010272
